GO term: alpha-mannosidase activity
Species: Xenopus laevis
Database: Gene Ontology annotations
Description: Catalysis of the hydrolysis of terminal, non-reducing alpha-D-mannose residues in alpha-D-mannosides.
Identifier: GO:0004559
Parent terms: is a mannosidase activity
Child terms with annotated genes: glycoprotein endo-alpha-1,2-mannosidase activity (1); mannosyl-oligosaccharide mannosidase activity (13)
Aspect: molecular function
Evidence codes: IEA electronic annotation

Genes annotated directly: enables, IEA (9):
maneal.S, man2b2.L, maneal.L, man2a1.L, man2c1.L, man2a2.L, manea.L, man2a2.S, man2b1.L

Further genes annotated to more specific terms (10):
- edem1.L (ER degradation enhancing alpha-mannosidase like protein 1 L homeolog)
- edem2.L (ER degradation enhancer, mannosidase alpha-like 2 L homeolog)
- edem3.L (ER degradation enhancer, mannosidase alpha-like 3 L homeolog)
- edem3.S (ER degradation enhancer, mannosidase alpha-like 3 S homeolog)
- man1a1.L (mannosidase, alpha, class 1A, member 1 L homeolog)
- man1a1.S (mannosidase, alpha, class 1A, member 1 S homeolog)
- man1a2.L (mannosidase, alpha, class 1A, member 2 L homeolog)
- man1b1.L (mannosidase, alpha, class 1B, member 1 L homeolog)
- man1c1.L (mannosidase, alpha, class 1C, member 1 L homeolog)
- man1c1.S (mannosidase, alpha, class 1C, member 1 S homeolog)
